PMC2737000__F5
Homo sapiens, Harmonizome dataset PFOCR Pathway Figure Associations 2024

Arachidonic acid metabolism pathway (Pathway Figure Optical Character Recognition, )

Study: PMC2737000
Link: https://pfocr.wikipathways.org/figures/PMC2737000__F5.html
Set type: pathway
Association: protein-pathway associations extracted from figures in published literature
Measurement: association by literature curation

Genes (13):
- ALOX5 (arachidonate 5-lipoxygenase)
- CCNB1 (cyclin B1)
- CEBPD (CCAAT enhancer binding protein delta)
- CROT (carnitine O-octanoyltransferase)
- DVL1 (dishevelled segment polarity protein 1)
- GSK3B (glycogen synthase kinase 3 beta)
- NCOA2 (nuclear receptor coactivator 2)
- PLA2G12A (phospholipase A2 group XIIA)
- PLA2G4A (phospholipase A2 group IVA)
- PLA2G5 (phospholipase A2 group V)
- PPARD (peroxisome proliferator activated receptor delta)
- PTGS1 (prostaglandin-endoperoxide synthase 1)
- PTGS2 (prostaglandin-endoperoxide synthase 2)
